Organism: Bos taurus
Source: Gene Ontology annotations
Aspect: cellular component
Evidence codes: IBA biological aspect of ancestor; IEA electronic annotation; ISS sequence or structural similarity

Genes annotated directly (17):
- ADAM17 (ADAM metallopeptidase domain 17): colocalizes with, IEA
- AIF1 (allograft inflammatory factor 1): colocalizes with, ISS; IBA | located in, IEA
- EGFR (epidermal growth factor receptor): is active in, IEA
- EPB41L5: is active in, IBA
- EPS8L3 (EPS8 signaling adaptor L3): is active in, IBA
- ITGA5 (integrin subunit alpha 5): colocalizes with, IEA
- JCAD (junctional cadherin 5 associated): is active in, IBA
- PACSIN1 (protein kinase C and casein kinase substrate in neurons 1): located in, IEA; ISS
- PDXP (pyridoxal phosphatase): colocalizes with, IEA; ISS | located in, IEA
- PLA2G4F (phospholipase A2 group IVF): is active in, IBA | located in, IEA
- PLCG1 (phospholipase C gamma 1): is active in, IEA; IBA
- PLCG2 (phospholipase C gamma 2): is active in, IEA | located in, IEA
- PLEKHO1 (pleckstrin homology domain containing O1): is active in, IBA | located in, IEA
- PSD (pleckstrin and Sec7 domain containing): is active in, IBA | located in, ISS; IEA
- PSD4 (pleckstrin and Sec7 domain containing 4): is active in, IBA | located in, IEA
- SH3BGRL3 (SH3 domain binding glutamate rich protein like 3): located in, ISS; IEA
- SH3YL1 (SH3 and SYLF domain containing 1): located in, IEA | is active in, IBA

Genes annotated directly: located in, IEA (47):
- PPP1R9B (protein phosphatase 1 regulatory subunit 9B)
- PAK1 (p21 (RAC1) activated kinase 1)
- EPHA2 (EPH receptor A2)
- THEM4 (thioesterase superfamily member 4)
- PSD2 (pleckstrin and Sec7 domain containing 2)
- SRC (SRC proto-oncogene, non-receptor tyrosine kinase)
- PTPRJ (protein tyrosine phosphatase receptor type J)
- PLEK (pleckstrin)
- WWC1 (WW and C2 domain containing 1)
- MACF1 (microtubule actin crosslinking factor 1)
- RASGRP2 (RAS guanyl releasing protein 2)
- EPS8 (EGFR pathway substrate 8, signaling adaptor)
- FAM107A (family with sequence similarity 107 member A)
- CIB3 (calcium and integrin binding family member 3)
- DLC1 (DLC1 Rho GTPase activating protein)
- SYNJ2 (synaptojanin 2)
- BMX (BMX non-receptor tyrosine kinase)
- APPL2 (adaptor protein, phosphotyrosine interacting with PH domain and leucine zipper 2)
- NME1 (non-metastatic cells 1, protein (NM23A) expressed in)
- PIP5K1A (phosphatidylinositol-4-phosphate 5-kinase type 1 alpha)
- CFL1 (cofilin 1)
- RIGI (RNA sensor RIG-I)
- ARHGEF2 (Rho/Rac guanine nucleotide exchange factor 2)
- EZR (ezrin)
- RHOA (ras homolog family member A)
- EPS8L2 (EPS8 signaling adaptor L2)
- AIF1L (allograft inflammatory factor 1 like)
- C2CD5 (C2 calcium dependent domain containing 5)
- CIB1 (calcium and integrin binding 1)
- SPRY4 (sprouty RTK signaling antagonist 4)
- TESC (tescalcin)
- PLEKHA1 (pleckstrin homology domain containing A1)
- ABCA7 (ATP binding cassette subfamily A member 7)
- CIB2 (calcium and integrin binding family member 2)
- ERBB2 (erb-b2 receptor tyrosine kinase 2)
- MYO1C (myosin IC)
- MYO6 (myosin VI)
- FAP (fibroblast activation protein alpha)
- RAC1 (Rac family small GTPase 1)
- KANK1 (KN motif and ankyrin repeat domains 1)
- MTSS2 (MTSS I-BAR domain containing 2)
- ITGB1 (integrin subunit beta 1)
- PSD3 (pleckstrin and Sec7 domain containing 3)
- MTMR9 (myotubularin related protein 9)
- KCNN4 (potassium calcium-activated channel subfamily N member 4)
- SPRY2 (sprouty RTK signaling antagonist 2)
- INPP5K (inositol polyphosphate-5-phosphatase K)

GO term: ruffle membrane
The portion of the plasma membrane surrounding a ruffle.
Identifier: GO:0032587
Parent terms: is a cell projection membrane; is a leading edge membrane; part of ruffle
